FOXD4L5 (forkhead box D4 like 5)
Homo sapiens, ChEA3 tissue library, brain

Content: genes co-expressed with the factor in samples of this tissue

Co-expressed genes (300):
NANOGP2 AC005559.3 RP1-69B13.2 LRRC52 RPL7AP61 TTLL8 SEPHS2P1 GNAI2P2 CICP13 RP11-441M10.1 WASF2 RP11-1J11.1 CT476828.21 CT476828.5 TUBB8P1 SPATA31D2P RP3-323B6.1 PRR9 AC115115.4 RXFP4 ZNF302 UNC80 PCDHB17P TRMT112P6 AKAP3
CACNA1C OR7E163P COG1 RP5-862P8.2 AC067940.1 RP11-703I16.3 PABPN1L RCC2P1 SCN8A KSR2 REPS1 FOXD4L4 GRIK2 PCLO ATXN3 MTND6P15 MTUS2 CSMD1 RP1-272E8.2 DLGAP2 CACNA1B C4orf50 HERC1 RYR2 PAQR5
SYNE1 PLSCR2 PDE4DIP GRIPAP1 KCNB1 RPL21P66 AJAP1 HM190170.1 AC099799.1 SZT2 BHLHA9 FRY IQCJ TTN RNF150 MUC22 BTN3A2 KPNA5 CDHR5 ARHGEF12 CIT TRANK1 NAMPTP2 SBF1P1 NTRK3
FAM241A KALRN NEGR1 TSPYL2 STXBP5L AC108938.3 SPTAN1 LONRF2 KCNMA1 SMG1 RAPGEFL1 DCLK1 CFLAR ODF2L PITPNM2 PKD1P5 KIAA1328 GRIA2 DOCK3 KCNH1 JAKMIP3 FAM135B TSPOAP1 LOXHD1 GXYLT1P3
KCTD3 ARHGAP21 BLOC1S6 TMEM132D RP11-51C14.1 KCNS2 MAGI2 ATP8A2 FMN1 SLC4A10 LYST AP3B2 USP17L11 CACNA1E JAKMIP1 STAG2 MCF2L2 RIMBP2 FAM153B LRRC7 NEDD4 SPTBN4 GAGE2E SF3B1 CACNA2D3
DLG2 DGKI CHD5 CYLD SGIP1 CLASP2 DNAJC6 MRPS18AP1 AL596220.1 SLC22A24 CSMD3 CDC42BPA EPB41L2 SLC7A14 VPS13D CPEB3 MYOZ1 ADAM32 NRG3 RP11-1212A22.1 ZDHHC11B ARFGEF3 CICP14 MACF1 UNC13A
KIF1B GRIA3 MPRIP MICAL3 FAM153A TNIK LRP1B RP11-204M4.2 AP000769.1 ACSL6 HYDIN2 NFAT5 CACNB4 FCMR UBR4 RP11-10G15.4 LA16C-60G3.8 EIF4A2 CLIP4 TRIM9 GRM5 CSMD2 IMPDH1P11 KIF3A ATP9B
LRRK1 ADAM23 ADGRB3 RGL4 DST GOLGA8A KIF5C ARHGAP20 SULT1B1 HECTD4 ASTN1 RPS6KC1 DNAH1 MYO5A RELCH SCN2A GOLGA8B KRTAP5-1 TBC1D8B TMEM45A SORCS3 CPEB2 SMARCA2 ARHGEF9 ERICH3
COL6A4P1 HIVEP2 TRIO PTPN5 WDFY3 LRFN5 NBEA ATG2B MYCBP2 RIMS2 DNAJC10 GPR61 UNC79 SLC35F3 NALCN BRAF USP17L2 MYO9A RP11-424M22.1 AAK1 PPP1R12B DPY19L2P1 DOP1A NF1 HCN1
FBXO15 B4GALNT2 CCDC144BP CTB-127M13.1 AKAP11 PPIP5K1 DPY19L2P2 CCDC125 ATP9A RORA AC026369.1 GPRASP1 KYNU AC010975.2 SOD2 CCDC144A ARHGAP26 PDZD2 UBR3 WDPCP RPL7P10 SLC22A8 CHL1 ANKRD36BP2 RP11-68D16.2
TNRC18P1 FRRS1L FRK ANKS1B CYB5R4 PITX2 ZDHHC23 BLTP1 PPFIA2 GRIN2A CCPG1 SCN1A FAM228B PCNX1 USP17L24 USP17L25 USP17L26 NCOA7 AC068279.3 KCTD9P1 NR3C2 GRIN2B PLCB1 BNIP3P29 ANK3
KCNT1 RPAP2 ANKRD30BL MADD VPS13C HSPA12A SLC9A7 ADAM22 PTPRR SPTBN1 PAK3 UBAP1L ENTPD3 NPIPB5 ERC2 ANKRD24 SORBS1 SUSD4 CHKA NOPCHAP1 FSIP2 SNX18P4 OPTN HLA-DQA1 MRTFB
